Transcription factor: BRPF3 (bromodomain and PHD finger containing 3) (part 3 of 3)
Species: Homo sapiens
Database: TFLink, small- and large-scale evidence

Targets, continued:
RBM12 RBM12B RBM14 RBM15 RBM17 RBM18 RBM22 RBM23 RBM26 RBM27 RBM28 RBM3 RBM33 RBM34 RBM38 RBM39 RBM4 RBM42 RBM45 RBM47 RBM48 RBM4B RBM5 RBM6 RBM7
RBM8A RBMS2 RBMX RBMXL1 RBP5 RBPJ RBPMS RBX1 RC3H1 RC3H2 RCAN1 RCAN3 RCBTB1 RCBTB2 RCC1 RCC2 RCCD1 RCE1 RCHY1 RCL1 RCN1 RCN2 RCOR1 RCOR2 RCOR3
RDH10 RDH11 RDH13 RDM1 RECQL RECQL4 RECQL5 REEP1 REEP2 REEP4 REEP5 REL RELA RELB RELCH RELL2 RELT REPIN1 REPS1 RER1 RERE REST RETREG2 RETREG3 REV1
REV3L REX1BD REXO1 REXO2 REXO4 REXO5 RFC4 RFESD RFFL RFK RFNG RFT1 RFWD3 RFX1 RFX2 RFX3 RFX5 RFXANK RGL1 RGL2 RGL3 RGMB RGP1 RGS10 RGS11
RGS12 RGS16 RGS19 RGS2 RGS3 RGS4 RGS5 RGS9 RHBDD2 RHBDD3 RHBDL3 RHEB RHEBL1 RHNO1 RHOA RHOB RHOBTB2 RHOBTB3 RHOC RHOD RHOF RHOG RHOQ RHOT1 RHOT2
RHOU RHPN1 RIBC1 RIC1 RIC8A RICTOR RIDA RIF1 RILP RILPL1 RILPL2 RIMKLA RIMOC1 RIMS3 RIN1 RING1 RINT1 RIOK1 RIOX2 RIPOR1 RIT1 RITA1 RLIG1 RMC1 RMDN1
RMDN2 RMDN3 RMI1 RMND1 RMP64 RNASE11 RNASE4 RNASEH1 RNASEH2A RNASEK RNASEK-C17orf49 RND3 RNF10 RNF103 RNF111 RNF113A RNF114 RNF115 RNF121 RNF123 RNF126 RNF13 RNF130 RNF135 RNF138
RNF139 RNF144B RNF145 RNF146 RNF152 RNF157 RNF166 RNF167 RNF170 RNF181 RNF187 RNF19A RNF19B RNF2 RNF20 RNF207 RNF208 RNF213 RNF214 RNF215 RNF217 RNF220 RNF227 RNF24 RNF25
RNF31 RNF32 RNF34 RNF38 RNF4 RNF40 RNF41 RNF6 RNFT2 RNGTT RNH1 RNMT RNPEP RNPS1 RO60 ROBO1 ROBO3 ROCK1 ROCK2 ROGDI ROM1 RP9 RPA1 RPA2 RPA3
RPAIN RPAP1 RPAP3 RPE RPF2 RPGR RPGRIP1L RPIA RPL10 RPL10A RPL11 RPL12 RPL13 RPL13A RPL14 RPL15 RPL17 RPL17-C18orf32 RPL18 RPL18A RPL19 RPL21 RPL22 RPL22L1 RPL23
RPL24 RPL26 RPL26L1 RPL27 RPL27A RPL28 RPL29 RPL3 RPL30 RPL32 RPL35 RPL35A RPL36AL RPL37 RPL37A RPL39 RPL4 RPL41 RPL5 RPL6 RPL7 RPL7A RPL7L1 RPL8 RPL9
RPLP0 RPLP1 RPLP2 RPN1 RPN2 RPP25 RPP25L RPRD1B RPS10 RPS10-NUDT3 RPS11 RPS12 RPS13 RPS14 RPS15 RPS15A RPS16 RPS17 RPS18 RPS19 RPS19BP1 RPS2 RPS20 RPS21 RPS23
RPS24 RPS25 RPS26 RPS27A RPS27L RPS28 RPS29 RPS3 RPS3A RPS4X RPS5 RPS6KA1 RPS6KA2 RPS6KA3 RPS6KA4 RPS6KA5 RPS6KB1 RPS6KB2 RPS6KC1 RPS6KL1 RPS8 RPS9 RPSA RPTOR RPUSD1
RPUSD2 RPUSD3 RPUSD4 RRAGA RRAS2 RRM2 RRM2B RRN3 RRP1 RRP12 RRP36 RRP7A RRP8 RRP9 RSAD2 RSBN1L RSF1 RSL1D1 RSL24D1 RSPH1 RSPH14 RSPH3 RSPRY1 RSRC2 RSRP1
RSU1 RTCA RTEL1 RTEL1-TNFRSF6B RTF2 RTL10 RTL6 RTN2 RTN4 RTN4IP1 RTN4R RTN4RL2 RTRAF RTTN RUBCN RUFY1 RUFY2 RUMY1 RUNDC1 RUNDC3A RUNX1 RUNX2 RUSC1 RUSF1 RUVBL1
RUVBL2 RWDD1 RWDD2A RWDD3 RWDD4 RXRA RYBP RYK S100A1 S100A11 S100A13 S100A16 S100A2 S100A6 S100PBP S1PR2 SACK1D SACK1F SACK1G SAE1 SAFB SAFB2 SAMD10 SAMD12 SAMD13
SAMD15 SAMD4A SAMD8 SAMHD1 SAMM50 SAMTOR SANBR SAP130 SAP18 SAP30BP SAP30L SAPCD2 SAR1A SAR1B SARAF SARNP SARS2 SART1 SART3 SASH1 SASS6 SAT1 SAT2 SATB1 SATB2
SAV1 SAXO1 SAXO2 SAXO5 SAXO6 SAYSD1 SBF1 SBK1 SBNO1 SBNO2 SC5D SCAF1 SCAF11 SCAF4 SCAI SCAMP1 SCAMP2 SCAMP3 SCAMP4 SCAMP5 SCAND1 SCAND3 SCAP SCAPER SCARA3
SCARB1 SCARB2 SCARF1 SCD SCD5 SCFD1 SCLT1 SCLY SCML1 SCN1B SCNM1 SCO1 SCO2 SCP2 SCRIB SCRN3 SCRT1 SCYL1 SDCBP SDCBP2 SDE2 SDF2 SDF2L1 SDF4 SDHA
SDHAF2 SDHAF3 SDHC SDHD SDR39U1 SDSL SEC13 SEC14L1 SEC14L2 SEC14L4 SEC16A SEC16B SEC22A SEC22C SEC23B SEC23IP SEC24A SEC24B SEC24C SEC31A SEC61A1 SEC61A2 SEC61B SEC61G SEC63
SECISBP2 SECISBP2L SECTM1 SEH1L SEL1L2 SELENOF SELENOH SELENOI SELENOM SELENOO SELENOS SELENOT SELENOW SEMA3B SEMA3C SEMA3F SEMA4B SEMA4C SEMA4F SEMA4G SEMA6C SEMA7A SENP1 SENP3 SENP3-EIF4A1
SENP5 SENP7 SENP8 SEPHS1 SEPSECS SEPTIN1 SEPTIN10 SEPTIN11 SEPTIN2 SEPTIN4 SEPTIN5 SEPTIN7 SEPTIN8 SEPTIN9 SERAC1 SERBP1 SERGEF SERINC2 SERINC4 SERINC5 SERP1 SERPINB6 SERPINB8 SERPINH1 SERPINI1
SERTAD1 SERTAD2 SERTAD3 SESN1 SESN2 SESTD1 SET SETBP1 SETD1B SETD3 SETD4 SETD6 SETD7 SETD9 SETDB1 SETDB2 SETMAR SF1 SF3A2 SF3B1 SF3B2 SF3B3 SF3B4 SF3B5 SF3B6
SFI1 SFMBT1 SFPQ SFR1 SFSWAP SFT2D1 SFT2D3 SFXN2 SGCB SGF29 SGK1 SGK3 SGMS1 SGMS2 SGO2 SGSM2 SGSM3 SGTB SH2B1 SH2B2 SH2D3C SH2D4A SH2D5 SH2D6 SH2D7
SH3BGR SH3BGRL3 SH3BP1 SH3BP2 SH3BP5 SH3BP5L SH3GL1 SH3GLB1 SH3GLB2 SH3KBP1 SH3PXD2A SH3PXD2B SH3RF1 SH3RF3 SH3TC1 SH3YL1 SHANK1 SHANK2 SHANK3 SHARPIN SHB SHBG SHC1 SHC2 SHC4
SHF SHFL SHISA4 SHISA5 SHKBP1 SHLD1 SHLD2 SHLD3 SHMT2 SHOC1 SHOC2 SHPK SHROOM1 SHROOM3 SHTN1 SIAE SIAH1 SIAH2 SIDT2 SIGIRR SIGMAR1 SIK3 SIKE1 SIMC1 SIN3A
SIN3B SINHCAF SIPA1L1 SIPA1L3 SIRAL1 SIRAL2 SIRT1 SIRT2 SIRT3 SIRT5 SIRT7 SIVA1 SIX4 SKA1 SKA2 SKA3 SKI SKIC2 SKIC3 SKIC8 SKIDA1 SKIL SKOR1 SKP1 SKP2
SLAIN2 SLBP SLC10A3 SLC10A7 SLC11A2 SLC12A2 SLC12A4 SLC12A6 SLC12A7 SLC12A8 SLC12A9 SLC15A3 SLC15A4 SLC16A1 SLC16A10 SLC16A13 SLC16A14 SLC16A2 SLC16A3 SLC16A5 SLC17A5 SLC17A9 SLC18B1 SLC19A1 SLC19A2
SLC19A3 SLC1A1 SLC1A4 SLC1A5 SLC20A1 SLC20A2 SLC22A15 SLC22A23 SLC22A4 SLC22A5 SLC24A1 SLC25A1 SLC25A10 SLC25A11 SLC25A12 SLC25A14 SLC25A16 SLC25A19 SLC25A21 SLC25A22 SLC25A23 SLC25A27 SLC25A28 SLC25A29 SLC25A3
SLC25A32 SLC25A35 SLC25A36 SLC25A37 SLC25A39 SLC25A40 SLC25A42 SLC25A43 SLC25A44 SLC25A45 SLC25A46 SLC25A5 SLC25A6 SLC26A11 SLC26A2 SLC26A6 SLC27A1 SLC27A4 SLC27A5 SLC29A1 SLC29A2 SLC29A4 SLC2A1 SLC2A11 SLC2A14
SLC2A3 SLC2A4 SLC2A4RG SLC2A6 SLC2A8 SLC30A5 SLC30A6 SLC30A7 SLC30A9 SLC31A1 SLC33A1 SLC33A2 SLC35A1 SLC35A3 SLC35A4 SLC35A5 SLC35B1 SLC35B2 SLC35B3 SLC35C1 SLC35D2 SLC35D4 SLC35E1 SLC35E2B SLC35E3
SLC35E4 SLC35F2 SLC35F5 SLC35F6 SLC35G1 SLC35H1 SLC36A1 SLC36A4 SLC37A1 SLC37A2 SLC37A3 SLC38A1 SLC38A10 SLC38A12 SLC38A2 SLC38A5 SLC38A6 SLC38A7 SLC38A9 SLC39A1 SLC39A11 SLC39A13 SLC39A14 SLC39A3 SLC39A6
SLC39A7 SLC39A9 SLC3A2 SLC41A1 SLC41A2 SLC43A2 SLC44A1 SLC44A2 SLC45A4 SLC46A1 SLC49A3 SLC4A1AP SLC4A2 SLC4A7 SLC4A8 SLC50A1 SLC52A2 SLC5A2 SLC5A6 SLC60A1 SLC60A2 SLC61A1 SLC66A1 SLC66A2 SLC66A3
SLC67A1 SLC68A1 SLC6A8 SLC71A2 SLC75A1 SLC7A5 SLC7A6 SLC7A6OS SLC7A7 SLC8B1 SLC9A1 SLC9A2 SLC9A5 SLC9A6 SLC9A7 SLC9A8 SLC9B2 SLC9D1 SLCO3A1 SLCO4A1 SLCO5A1 SLF1 SLF2 SLFN5 SLIRP
SLIRP-OT1 SLK SLMAP SLTM SLU7 SLX4 SMAD1 SMAD2 SMAD4 SMAD5 SMAD6 SMAD7 SMAGP SMAP2 SMARCA2 SMARCA4 SMARCAL1 SMARCC1 SMARCD2 SMARCD3 SMC1A SMC2 SMC3 SMC4 SMC5
SMC6 SMCHD1 SMCO4 SMCR8 SMG5 SMG6 SMG7 SMG8 SMG9 SMIM10L1 SMIM12 SMIM13 SMIM14 SMIM15 SMIM19 SMIM20 SMIM26 SMIM29 SMIM30 SMIM7 SMIM8 SMKR1 SMNDC1 SMPD1 SMPD2
SMPD4 SMPDL3A SMS SMTN SMU1 SMUG1 SMURF1 SMURF2 SMYD3 SMYD4 SMYD5 SNAI1 SNAP23 SNAP29 SNAP47 SNAPC2 SNAPC3 SNAPC4 SNAPIN SNED1 SNF8 SNORC SNPH SNRNP200 SNRNP25
SNRNP27 SNRNP35 SNRNP40 SNRNP70 SNRPA1 SNRPB SNRPB2 SNRPC SNRPD2 SNRPD3 SNRPE SNRPF SNRPG SNTB2 SNUPN SNX1 SNX10 SNX13 SNX16 SNX19 SNX21 SNX25 SNX29 SNX3 SNX33
SNX4 SNX5 SNX6 SNX7 SNX8 SOAT1 SOBP SOCS1 SOCS2 SOCS4 SOCS5 SOCS7 SOD2 SON SORBS3 SOS1 SOS2 SOWAHC SOX13 SOX6 SP1 SP100 SP110 SP140L SP2
SP3 SP5 SPA17 SPACA6 SPACA9 SPAG1 SPAG4 SPAG7 SPAG9 SPAST SPATA1 SPATA13 SPATA17 SPATA2 SPATA20 SPATA33 SPATA6L SPATA7 SPATS2 SPATS2L SPC24 SPC25 SPCS1 SPCS2 SPDL1
SPEF1 SPEF2 SPEN SPESP1 SPG21 SPG7 SPHK1 SPHK2 SPICE1 SPIDR SPIN1 SPINDOC SPINT1 SPINT2 SPIRE1 SPIRE2 SPMIP4 SPNS1 SPNS2 SPOPL SPPL2A SPPL2B SPPL3 SPRED1 SPRED2
SPRED3 SPRING SPRTN SPRY1 SPRY2 SPRY4 SPRYD3 SPRYD7 SPSB2 SPSB3 SPTAN1 SPTBN1 SPTBN4 SPTLC1 SPTY2D1 SQLE SQSTM1 SRCAP SRCIN1 SRD5A1 SREBF1 SREK1IP1 SRGAP1 SRGAP2 SRGAP2B
SRGAP3 SRI SRM SRP14 SRP19 SRP54 SRP68 SRP72 SRP9 SRPK1 SRPK2 SRPRA SRPRB SRPX2 SRR SRRD SRRM1 SRRM2 SRRM3 SRRM5 SRRT SRSF1 SRSF10 SRSF11 SRSF2
SRSF3 SRSF4 SRSF5 SRSF6 SRSF7 SRSF9 SS18L1 SS18L2 SSB SSBP1 SSBP2 SSBP3 SSBP4 SSC4D SSH1 SSH3 SSNA1 SSR1 SSR2 SSR3 SSR4 SSRP1 SSU72 SSX2IP ST13
ST20 ST3GAL1 ST3GAL2 ST3GAL3 ST3GAL4 ST3GAL5 ST6GAL1 ST6GALNAC2 ST6GALNAC4 ST6GALNAC6 ST7 ST7L STAG1 STAG2 STAG3 STAM STAM2 STAMBPL1 STARD10 STARD3 STARD3NL STARD4 STARD5 STARD6 STARD7
STARD9 STAT1 STAT2 STAT3 STAT5B STAT6 STAU2 STC1 STEAP1 STEAP2 STEEP1 STIL STIM1 STIM2 STIMATE STIMATE-MUSTN1 STIP1 STK10 STK11 STK11IP STK16 STK17B STK24 STK25 STK3
STK32C STK35 STK36 STK38L STK4 STKLD1 STMN1 STMN3 STMP1 STN1 STOML1 STOML2 STOX1 STPG1 STPG2 STRADA STRADB STRAP STRBP STRN STRN3 STRN4 STT3A STT3B STUB1
STX10 STX16 STX16-NPEPL1 STX18 STX1A STX1B STX2 STX3 STX4 STX5 STX8 STXBP1 STXBP3 STXBP4 STXBP5 STYX STYXL1 SUB1 SUCLG1 SUCLG2 SUCO SUFU SUGCT SUGP1 SUGP2
SUGT1 SULF2 SULT1A1 SULT6B1 SUMF1 SUMF2 SUMO2 SUN2 SUN3 SUOX SUPT16H SUPT20H SUPT3H SUPT4H1 SUPT5H SUPT6H SUPT7L SUPV3L1 SURF1 SURF2 SURF4 SUSD1 SUSD6 SUV39H2 SVBP
SVIL SWI5 SWT1 SYAP1 SYBU SYCE2 SYCE3 SYDE2 SYF2 SYK SYMPK SYNC SYNCRIP SYNE2 SYNE4 SYNGAP1 SYNGR2 SYNGR3 SYNJ1 SYNJ2 SYNJ2BP SYNJ2BP-COX16 SYNPO SYNPO2 SYNRG
SYP SYPL1 SYS1 SYS1-DBNDD2 SYT11 SYT17 SYT7 SYTL1 SYTL2 SYTL4 SYVN1 SZRD1 SZT2 TAB1 TAB2 TACC1 TACC3 TACO1 TADA2B TADA3 TAF1 TAF10 TAF12 TAF15 TAF1A
TAF1B TAF1C TAF1D TAF4 TAF5L TAF6 TAF6L TAF7 TAF8 TAF9 TAFA2 TAFAZZIN TAGLN2 TANGO2 TAOK1 TAOK2 TAOK3 TAP2 TAPBPL TAPT1 TARBP1 TARBP2 TARDBP TARS1 TARS2
TARS3 TAS1R1 TAS2R14 TASP1 TATDN2 TATDN3 TAX1BP1 TAX1BP3 TBC1D1 TBC1D10B TBC1D13 TBC1D14 TBC1D16 TBC1D19 TBC1D2 TBC1D22A TBC1D22B TBC1D31 TBC1D32 TBC1D5 TBC1D7 TBC1D8 TBC1D9B TBCA TBCB
TBCCD1 TBCD TBCE TBCEL TBCK TBK1 TBKBP1 TBL1X TBL1XR1 TBL2 TBL3 TBP TBPL1 TBX3 TBX6 TBXAS1 TCAIM TCEA1 TCEAL4 TCEAL9 TCEANC2 TCF19 TCF25 TCF3 TCF7L2
TCHP TCIRG1 TCOF1 TCP1 TCP11L1 TCTA TCTN1 TCTN3 TDG TDP1 TDP2 TDRD3 TDRD7 TDRKH TEAD1 TEAD2 TEAD3 TEC TECPR1 TECPR2 TECR TEDC1 TEDC2 TEFM TELO2
TEN1 TENM3 TENT2 TENT4A TENT4B TENT5A TEP1 TEPSIN TERF1 TERF2 TERF2IP TERT TES TESMIN TET3 TEX10 TEX14 TEX22 TEX261 TEX38 TEX9 TFAM TFAP2A TFAP2C TFAP4
TFB1M TFDP1 TFDP2 TFEB TFG TFIP11 TFPI TFPT TFRC TGFA TGFB1I1 TGFB3 TGFBR1 TGIF1 TGOLN2 TGS1 THADA THAP1 THAP10 THAP12 THAP2 THAP4 THAP5 THAP6 THAP7
THAP8 THAP9 THBS3 THBS4 THEM4 THEM6 THG1L THNSL2 THOC1 THOC2 THOC3 THOC5 THOC6 THOC7 THOP1 THRA THRAP3 THSD1 THTPA THUMPD1 THUMPD2 THUMPD3 THYN1 TIA1 TIAL1
TICAM1 TICAM2 TIFA TIGAR TIGD2 TIGD3 TIGD4 TIGD5 TIGD6 TIMCC TIMM10 TIMM10B TIMM17A TIMM17B TIMM21 TIMM22 TIMM23B TIMM29 TIMM44 TIMM50 TIMM9 TIMMDC1 TIMP1 TINF2 TIPARP
TIPIN TIRAP TJAP1 TJP1 TK2 TKFC TKT TLCD1 TLCD2 TLCD3A TLCD3B TLCD4 TLCD4-RWDD3 TLCD5 TLE1 TLE2 TLE3 TLE4 TLE5 TLK1 TLK2 TLL2 TLN1 TLN2 TLNRD1
TM2D1 TM2D2 TM2D3 TM4SF1 TM7SF2 TM7SF3 TM9SF1 TM9SF3 TM9SF4 TMA16 TMA7 TMBIM1 TMBIM6 TMC4 TMC5 TMC7 TMCC1 TMCC2 TMCO1 TMCO4 TMCO6 TMED10 TMED2 TMED4 TMED5
TMED7 TMED8 TMED9 TMEM101 TMEM106A TMEM106C TMEM107 TMEM11 TMEM116 TMEM117 TMEM120A TMEM120B TMEM121 TMEM121B TMEM123 TMEM126A TMEM126B TMEM127 TMEM128 TMEM129 TMEM131 TMEM131L TMEM132A TMEM132B TMEM134
TMEM135 TMEM138 TMEM141 TMEM144 TMEM145 TMEM14A TMEM14B TMEM14C TMEM150A TMEM156 TMEM158 TMEM161B TMEM165 TMEM167A TMEM167B TMEM168 TMEM17 TMEM170A TMEM175 TMEM18 TMEM182 TMEM183A TMEM184B TMEM185A TMEM186
TMEM187 TMEM198 TMEM203 TMEM205 TMEM208 TMEM214 TMEM216 TMEM217 TMEM218 TMEM219 TMEM222 TMEM223 TMEM229B TMEM230 TMEM231 TMEM232 TMEM234 TMEM238 TMEM242 TMEM243 TMEM245 TMEM248 TMEM250 TMEM253 TMEM254
TMEM256 TMEM256-PLSCR3 TMEM258 TMEM259 TMEM260 TMEM263 TMEM267 TMEM268 TMEM33 TMEM35B TMEM38A TMEM39A TMEM39B TMEM41A TMEM42 TMEM43 TMEM50A TMEM50B TMEM51 TMEM52 TMEM54 TMEM59 TMEM60 TMEM62 TMEM63A
TMEM63B TMEM64 TMEM65 TMEM67 TMEM68 TMEM69 TMEM70 TMEM74B TMEM79 TMEM80 TMEM82 TMEM87A TMEM87B TMEM8B TMEM9 TMEM94 TMEM97 TMEM98 TMEM9B TMOD1 TMOD2 TMPO TMPPE TMT1B TMTC2
TMTC3 TMTC4 TMUB2 TMX2 TMX3 TMX4 TNFAIP1 TNFAIP3 TNFAIP8 TNFRSF10A TNFRSF10B TNFRSF12A TNFRSF14 TNFSF8 TNFSF9 TNIP1 TNIP2 TNK1 TNK2 TNKS TNNC2 TNNI3K TNNT1 TNPO1 TNPO2
TNPO3 TNRC6B TNRC6C TOB1 TOB2 TOE1 TOGARAM1 TOLLIP TOM1 TOM1L1 TOM1L2 TOMM20L TOMM22 TOMM40L TOMM6 TOMM7 TOMM70 TONSL TOP1MT TOP3A TOP3B TOP6BL TOPBP1 TOPORS TOR1A
TOR1AIP1 TOR1AIP2 TOR1B TOR2A TOR3A TOX2 TP53BP1 TP53BP2 TP53I11 TP53I13 TP53I3 TP53INP1 TP53INP2 TP53RK TP53TG5 TPBG TPD52 TPD52L2 TPGS1 TPGS2 TPI1 TPK1 TPM1 TPM3 TPMT
TPP2 TPPP TPR TPRA1 TPRG1L TPRKB TPRN TPST2 TPT1 TRA2B TRABD TRABD2A TRABD2B TRADD TRAF1 TRAF2 TRAF7 TRAIP TRAK1 TRAK2 TRAM2 TRAP1 TRAPPC1 TRAPPC10 TRAPPC11
TRAPPC13 TRAPPC14 TRAPPC2 TRAPPC2B TRAPPC2L TRAPPC3 TRAPPC4 TRAPPC5 TRAPPC6B TRAPPC8 TRAPPC9 TRBV13 TRDMT1 TRERF1 TREX1 TRIAP1 TRIB1 TRIB3 TRIM11 TRIM13 TRIM16 TRIM16L TRIM2 TRIM23 TRIM24
TRIM25 TRIM26 TRIM27 TRIM28 TRIM3 TRIM32 TRIM33 TRIM35 TRIM36 TRIM37 TRIM39 TRIM4 TRIM41 TRIM44 TRIM45 TRIM46 TRIM47 TRIM52 TRIM56 TRIM62 TRIM65 TRIM69 TRIM7 TRIOBP TRIP10
TRIP12 TRIP13 TRIP4 TRIP6 TRIQK TRIT1 TRMO TRMT1 TRMT10B TRMT11 TRMT112 TRMT13 TRMT1L TRMT2A TRMT44 TRMT5 TRMT6 TRMT61A TRMT61B TRMU TRNAU1AP TRNP1 TRNT1 TROAP TRPC1
TRPC4AP TRPM6 TRPS1 TRPT1 TRPV2 TRUB1 TRUB2 TSACC TSC1 TSC2 TSC22D1 TSC22D2 TSC22D3 TSEN15 TSEN34 TSEN54 TSFM TSG101 TSGA10 TSHZ1 TSKU TSLIG1 TSLIG2 TSLIG3C TSN
TSNARE1 TSNAX TSNAX-DISC1 TSNAXIP1 TSPAN10 TSPAN12 TSPAN17 TSPAN3 TSPAN31 TSPAN33 TSPAN4 TSPAN5 TSPAN9 TSPYL4 TSR1 TSR3 TSSC4 TSSK3 TSSK6 TST TSTD1 TSTD2 TSTD3P TTBK1 TTBK2
TTC12 TTC13 TTC16 TTC17 TTC19 TTC21A TTC21B TTC23 TTC27 TTC3 TTC31 TTC32 TTC38 TTC39C TTC5 TTC7A TTC8 TTC9C TTF1 TTI1 TTI2 TTK TTLL11 TTLL12 TTLL4
TTLL5 TTLL6 TTLL9 TTPA TTPAL TTYH3 TUBA1B TUBA1C TUBA4A TUBA4B TUBA8 TUBB2A TUBB3 TUBB4B TUBB8 TUBD1 TUBE1 TUBG1 TUBG2 TUBGCP2 TUBGCP3 TUBGCP4 TUBGCP6 TUFM TUFT1
TULP3 TUSC1 TUSC2 TUT1 TUT4 TUT7 TVP23B TVP23C TWF1 TWF2 TWNK TWSG1 TXLNA TXLNB TXN2 TXNDC11 TXNDC12 TXNDC15 TXNDC16 TXNDC17 TXNDC5 TXNDC9 TXNIP TXNL1 TXNL4A
TXNL4B TXNRD1 TXNRD2 TYK2 TYMP TYMS TYRO3 TYW3 TYW5 TZMP1 U2AF1L4 U2AF2 U2SURP UAP1L1 UBA1 UBA2 UBA3 UBA5 UBA52 UBAC1 UBAC2 UBALD2 UBAP1 UBAP2 UBAP2L
UBB UBC UBE2C UBE2D2 UBE2D3 UBE2D4 UBE2E1 UBE2E3 UBE2G2 UBE2H UBE2I UBE2J2 UBE2K UBE2L5 UBE2L6 UBE2M UBE2N UBE2Q2 UBE2R2 UBE2T UBE2V1 UBE2V2 UBE2W UBE2Z UBE3A
UBE3B UBE3C UBE3D UBE4B UBFD1 UBIAD1 UBL4A UBL5 UBN1 UBN2 UBP1 UBQLN1 UBQLN4 UBR1 UBR3 UBR4 UBR5 UBR7 UBTD1 UBTD2 UBTF UBXN1 UBXN11 UBXN2A UBXN4
UBXN6 UBXN7 UBXN8 UCHL3 UCHL5 UCK1 UCKL1 UCP2 UEVLD UFC1 UFD1 UFL1 UFSP1 UGCG UGDH UGP2 UGT8 UHMK1 UHRF1 UHRF2 UIMC1 ULBP1 ULK3 UMAD1 UMPS
UNC119 UNC119B UNC45A UNC50 UNC5B UNC79 UNC93B1 UNK UNKL UPF1 UPF2 UPF3A UPF3B UPK2 UPK3BL1 UPP1 UPP2 UPRT UQCC1 UQCC2 UQCC4 UQCC5 UQCC6 UQCR10 UQCRB
UQCRC1 UQCRC2 UQCRH UQCRQ URB1 URB2 URGCP URM1 UROD UROS USB1 USE1 USF2 USHBP1 USO1 USP1 USP10 USP11 USP12 USP13 USP15 USP16 USP19 USP20 USP21
USP22 USP24 USP25 USP28 USP30 USP31 USP32 USP33 USP34 USP36 USP37 USP38 USP39 USP40 USP42 USP43 USP45 USP47 USP48 USP49 USP5 USP53 USP6NL USP7 USP8
USPL1 UST UTP11 UTP14A UTP15 UTP20 UTP23 UTP25 UTP3 UTP4 UTP6 UTRN UTS2B UVSSA UXS1 UXT VAC14 VAMP1 VAMP7 VAMP8 VANGL1 VAPB VARS1 VARS2 VASH2
VASN VAT1 VAV2 VCF1 VCP VCPKMT VDAC2 VDAC3 VEGFA VEGFB VEPH1 VEZF1 VEZT VGLL4 VHL VILL VIPAS39 VIPR1 VIRMA VKORC1 VMA12 VMA22 VMAC VMP1 VOPP1
VPS11 VPS13B VPS13C VPS13D VPS16 VPS26A VPS26B VPS26C VPS28 VPS29 VPS33A VPS33B VPS35 VPS37A VPS37C VPS37D VPS39 VPS45 VPS4A VPS4B VPS50 VPS51 VPS52 VPS53 VPS8
VPS9D1 VRK1 VRK3 VRTN VSIG10 VSIG10L VTA1 VTI1A VTI1B VWA1 VWA5A VWA5B2 VWA8 WAC WAPL WARS1 WAS WASF1 WASF2 WASHC2A WASHC2C WASHC3 WASHC4 WASHC5 WASL
WBP1 WBP11 WBP2 WBP4 WDFY1 WDHD1 WDPCP WDR1 WDR11 WDR12 WDR13 WDR18 WDR20 WDR24 WDR25 WDR26 WDR27 WDR3 WDR31 WDR33 WDR37 WDR38 WDR4 WDR41 WDR43
WDR44 WDR45 WDR45B WDR46 WDR47 WDR48 WDR5 WDR53 WDR54 WDR55 WDR59 WDR6 WDR62 WDR7 WDR70 WDR73 WDR74 WDR75 WDR76 WDR77 WDR81 WDR82 WDR83 WDR83OS WDR87
WDR89 WDR90 WDR91 WDSUB1 WEE1 WFDC3 WHR1 WHRN WIPF2 WIPI2 WIZ WLS WNK2 WNT10A WNT2B WRAP53 WRAP73 WRNIP1 WSB1 WSB2 WTAP WWC2 WWOX WWP1 WWP2
WWTR1 XAB2 XBP1 XKR8 XKR9 XPA XPNPEP1 XPNPEP3 XPO1 XPO4 XPO5 XPO6 XPO7 XRCC1 XRCC2 XRCC3 XRCC4 XRCC5 XRCC6 XRN2 XRRA1 XXYLT1 XYLT2 YAE1 YAF2
YAP1 YARS1 YARS2 YBEY YBX1 YBX3 YEATS4 YES1 YIF1A YIPF1 YIPF2 YIPF3 YIPF4 YIPF6 YIPF7 YJU2 YJU2B YKT6 YME1L1 YOD1 YPEL1 YPEL3 YRDC YTHDC1 YTHDC2
YTHDF1 YTHDF2 YTHDF3 YWHAH YWHAZ YY1 YY1AP1 ZACN ZBED1 ZBED11 ZBED3 ZBED4 ZBED5 ZBED6 ZBED8L ZBTB1 ZBTB11 ZBTB12 ZBTB14 ZBTB18 ZBTB20 ZBTB21 ZBTB25 ZBTB26 ZBTB3
ZBTB34 ZBTB35 ZBTB37 ZBTB38 ZBTB4 ZBTB41 ZBTB44 ZBTB45 ZBTB47 ZBTB48 ZBTB49 ZBTB5 ZBTB6 ZBTB7A ZBTB7B ZBTB9 ZC2HC1A ZC2HC1C ZC3H10 ZC3H11A ZC3H12A ZC3H12C ZC3H14 ZC3H15 ZC3H18
ZC3H3 ZC3H4 ZC3H6 ZC3H7A ZC3H7B ZC3HAV1L ZC3HC1 ZC4H2 ZCCHC14 ZCCHC17 ZCCHC2 ZCCHC24 ZCCHC4 ZCCHC7 ZCCHC8 ZCCHC9 ZCRB1 ZCWPW1 ZDBF2 ZDHHC12 ZDHHC14 ZDHHC16 ZDHHC17 ZDHHC18 ZDHHC2
ZDHHC21 ZDHHC23 ZDHHC24 ZDHHC3 ZDHHC4 ZDHHC5 ZDHHC6 ZDHHC7 ZDHHC9 ZEB1 ZER1 ZFAND1 ZFAND2A ZFAND2B ZFAND3 ZFAND5 ZFAND6 ZFAT ZFC3H1 ZFHX2 ZFHX3 ZFP1 ZFP30 ZFP36 ZFP36L1
ZFP37 ZFP62 ZFP64 ZFP69 ZFP69B ZFP90 ZFPL1 ZFPM1 ZFR ZFTA ZFTRAF1 ZFX ZFYVE16 ZFYVE19 ZFYVE21 ZFYVE26 ZFYVE9 ZGPAT ZGRF1 ZHX1 ZHX1-C8orf76 ZHX2 ZHX3 ZIC2 ZKSCAN1
ZKSCAN2 ZKSCAN4 ZKSCAN5 ZKSCAN7 ZKSCAN8 ZMAT1 ZMAT2 ZMAT3 ZMAT5 ZMIZ2 ZMPSTE24 ZMYM1 ZMYM2 ZMYM4 ZMYM5 ZMYM6 ZMYND11 ZMYND12 ZMYND15 ZMYND19 ZMYND8 ZNF10 ZNF106 ZNF107 ZNF112
ZNF114 ZNF12 ZNF121 ZNF133 ZNF14 ZNF140 ZNF142 ZNF143 ZNF148 ZNF16 ZNF160 ZNF165 ZNF174 ZNF175 ZNF18 ZNF180 ZNF181 ZNF184 ZNF189 ZNF19 ZNF2 ZNF200 ZNF202 ZNF205 ZNF207
ZNF211 ZNF212 ZNF213 ZNF217 ZNF219 ZNF223 ZNF224 ZNF225 ZNF226 ZNF227 ZNF23 ZNF230 ZNF232 ZNF233 ZNF235 ZNF236 ZNF24 ZNF248 ZNF25 ZNF251 ZNF253 ZNF26 ZNF260 ZNF263 ZNF264
ZNF266 ZNF267 ZNF276 ZNF28 ZNF283 ZNF286A ZNF286B ZNF3 ZNF300 ZNF302 ZNF319 ZNF32 ZNF320 ZNF324 ZNF333 ZNF335 ZNF337 ZNF33A ZNF33B ZNF34 ZNF341 ZNF343 ZNF345 ZNF346 ZNF35
ZNF350 ZNF354A ZNF354B ZNF358 ZNF362 ZNF367 ZNF383 ZNF384 ZNF385A ZNF391 ZNF394 ZNF395 ZNF396 ZNF397 ZNF398 ZNF404 ZNF407 ZNF408 ZNF41 ZNF414 ZNF417 ZNF419 ZNF420 ZNF425 ZNF428
ZNF431 ZNF432 ZNF436 ZNF438 ZNF439 ZNF44 ZNF440 ZNF442 ZNF444 ZNF445 ZNF446 ZNF45 ZNF451 ZNF460 ZNF462 ZNF467 ZNF468 ZNF473 ZNF474 ZNF48 ZNF484 ZNF487 ZNF488 ZNF490 ZNF497
ZNF500 ZNF501 ZNF506 ZNF510 ZNF511 ZNF511-PRAP1 ZNF513 ZNF514 ZNF516 ZNF517 ZNF519 ZNF521 ZNF524 ZNF525 ZNF527 ZNF540 ZNF544 ZNF546 ZNF547 ZNF551 ZNF554 ZNF555 ZNF557 ZNF558 ZNF561
ZNF562 ZNF563 ZNF564 ZNF565 ZNF566 ZNF567 ZNF573 ZNF574 ZNF575 ZNF576 ZNF580 ZNF581 ZNF583 ZNF585A ZNF585B ZNF587B ZNF589 ZNF592 ZNF593 ZNF596 ZNF597 ZNF598 ZNF605 ZNF607 ZNF609
ZNF611 ZNF613 ZNF616 ZNF618 ZNF619 ZNF620 ZNF621 ZNF622 ZNF623 ZNF627 ZNF628 ZNF630 ZNF638 ZNF639 ZNF641 ZNF653 ZNF654 ZNF655 ZNF658 ZNF664 ZNF669 ZNF672 ZNF674 ZNF675 ZNF680
ZNF684 ZNF688 ZNF689 ZNF692 ZNF696 ZNF697 ZNF699 ZNF7 ZNF70 ZNF703 ZNF704 ZNF706 ZNF707 ZNF709 ZNF71 ZNF710 ZNF717 ZNF721 ZNF74 ZNF740 ZNF747 ZNF749 ZNF75D ZNF76 ZNF761
ZNF763 ZNF764 ZNF765 ZNF768 ZNF77 ZNF770 ZNF771 ZNF773 ZNF774 ZNF775 ZNF777 ZNF778 ZNF780A ZNF780B ZNF782 ZNF783 ZNF785 ZNF786 ZNF789 ZNF79 ZNF790 ZNF791 ZNF799 ZNF8 ZNF800
ZNF805 ZNF808 ZNF827 ZNF83 ZNF830 ZNF837 ZNF84 ZNF843 ZNF844 ZNF846 ZNF850 ZNF852 ZNF860 ZNF875 ZNF888 ZNF891 ZNF92 ZNFX1 ZNHIT1 ZNRD2 ZNRF1 ZNRF2 ZNRF3 ZPR1 ZRANB3
ZRSR2 ZSCAN22 ZSCAN25 ZSCAN26 ZSCAN29 ZSCAN30 ZSCAN31 ZSCAN32 ZSCAN5A ZSCAN9 ZSWIM3 ZSWIM4 ZSWIM7 ZSWIM8 ZWILCH ZWINT ZXDC ZYX ZZEF1
